Clostridium botulinum D phage: curated Gene Ontology annotations
Source: UniProt-GOA
Evidence codes: EXP inferred from experiment; IDA direct assay; TAS traceable author statement

ganglioside GT1b binding (molecular function, GO:1905576)
- botD (Botulinum neurotoxin type D): enables, IDA PMID:20704566

metalloendopeptidase activity (molecular function, GO:0004222)
- botD: enables, EXP PMID:8197120; enables, EXP PMID:8175689

transmembrane protein transporter activity (molecular function, GO:0008320)
- botD: enables, TAS

zinc ion binding (molecular function, GO:0008270)
- botD: enables, IDA PMID:16519520

extracellular region (cellular component, GO:0005576)
- ha-33 (Main hemagglutinin component type D): located in, EXP PMID:8569530; located in, EXP PMID:11713244; located in, EXP PMID:9802560
- ha-17 (Hemagglutinin component HA-17 type D): located in, EXP PMID:8569530; located in, EXP PMID:11713244; located in, EXP PMID:17581814
- C3 (Mono-ADP-ribosyltransferase C3): located in, EXP PMID:2108433
- botD: located in, EXP PMID:16252491; located in, EXP PMID:17581814; located in, EXP PMID:2668193
- ntnha (Non-toxic nonhemagglutinin type D): located in, EXP PMID:11713244; located in, EXP PMID:17581814; located in, EXP PMID:8569530
- ha-70 (Hemagglutinin component HA-70 type D): located in, EXP PMID:17581814; located in, EXP PMID:8569530; located in, EXP PMID:11713244
